Relations of Homo sapiens METTL27 in curated interaction databases, through Pathway Commons

METTL27 interacts with A1CF (IntAct/BioGRID) [PMID 32296183]; ARMS2 (IntAct) [PMID 19696174]; ATP5PB (IntAct) [PMID 32814053]; ATXN1 (IntAct/BioGRID) [PMID 32296183, 32814053]; ATXN1L (IntAct/BioGRID) [PMID 32296183]; BAG6 (IntAct) [PMID 32814053]; CCDC120 (IntAct/BioGRID) [PMID 32296183]; CCT3 (BioGRID) [PMID 33961781]; CCT4 (BioGRID) [PMID 33961781]; CCT6B (BioGRID) [PMID 33961781]; CSTF2 (IntAct/BioGRID) [PMID 32296183]; DDB2 (BioGRID) [PMID 33961781]; DNAJB6 (IntAct) [PMID 32814053]; DNALI1 (IntAct) [PMID 32814053]; DOK6 (IntAct/BioGRID) [PMID 32296183]; EFHC1 (IntAct/BioGRID) [PMID 32296183]; ENKD1 (IntAct/BioGRID) [PMID 32296183]; FOXC2 (IntAct/BioGRID) [PMID 32296183]; GFAP (IntAct) [PMID 32814053]; GLYCTK (IntAct/BioGRID) [PMID 32296183]; GPANK1 (IntAct/BioGRID) [PMID 32296183]; GRB2 (IntAct/BioGRID) [PMID 25814554]; HGS (IntAct/BioGRID) [PMID 32296183]; HSPB1 (IntAct) [PMID 32814053]; HTT (IntAct) [PMID 32814053].
METTL27 interacts with KDM1A (IntAct/BioGRID) [PMID 23455924]; KIF1B (IntAct) [PMID 32814053]; KLF11 (IntAct) [PMID 32814053]; LMO4 (IntAct/BioGRID) [PMID 32296183]; LSAMP (IntAct) [PMID 32814053]; NDUFS1 (IntAct) [PMID 32814053]; NDUFV2 (IntAct) [PMID 32814053]; NOS3 (IntAct) [PMID 32814053]; NOXA1 (IntAct/BioGRID) [PMID 32296183]; NUP58 (IntAct) [PMID 32814053]; PIK3R3 (IntAct/BioGRID) [PMID 25814554]; PITX1 (IntAct/BioGRID) [PMID 32296183]; PRKAB2 (IntAct/BioGRID) [PMID 32296183]; PRMT6 (IntAct/BioGRID) [PMID 23455924]; PROP1 (IntAct/BioGRID) [PMID 32296183]; PRPS1 (IntAct) [PMID 32814053]; RNF11 (IntAct) [PMID 32814053]; SAXO4 (IntAct/BioGRID) [PMID 32296183]; SNCA (IntAct) [PMID 32814053]; SNRPB (IntAct) [PMID 32814053]; SNRPC (IntAct/BioGRID) [PMID 32296183]; TARDBP (IntAct) [PMID 32814053]; TBX6 (IntAct/BioGRID) [PMID 32296183]; TEKT3 (IntAct/BioGRID) [PMID 32296183]; TFG (IntAct/BioGRID) [PMID 32296183].
METTL27 interacts with TLX3 (IntAct/BioGRID) [PMID 32296183]; TOP3B (BioGRID) [PMID 35748872]; TTR (IntAct) [PMID 32814053]; VPS37C (IntAct/BioGRID) [PMID 32296183]; WFS1 (IntAct) [PMID 32814053]; ZIC1 (IntAct/BioGRID) [PMID 32296183]; ZNF77 (IntAct/BioGRID) [PMID 32296183].